GPRC5D (Homo sapiens): relations recorded in curated interaction databases

GPRC5D interacts with APOD (BioGRID) [PMID 33961781]; APOL3 (IntAct/BioGRID) [PMID 32296183]; ATP11C (BioGRID) [PMID 33961781]; ATP6V0A1 (BioGRID) [PMID 33961781]; ATP6V0A2 (BioGRID) [PMID 33961781]; ATP6V0D2 (BioGRID) [PMID 33961781]; B4GALT7 (BioGRID) [PMID 33961781]; BCL2L11 (BioGRID) [PMID 33961781]; BTN2A2 (IntAct/BioGRID) [PMID 32296183]; C12orf75 (BioGRID) [PMID 33961781]; C14orf180 (IntAct/BioGRID) [PMID 32296183]; C1GALT1 (BioGRID) [PMID 32296183]; CCL4 (IntAct/BioGRID) [PMID 32296183]; CKAP5 (BioGRID) [PMID 33961781]; DGKE (BioGRID) [PMID 33961781]; DHX38 (BioGRID) [PMID 33961781]; DNAAF5 (BioGRID) [PMID 33961781]; EMP1 (IntAct/BioGRID) [PMID 32296183]; ERMP1 (IntAct/BioGRID) [PMID 32296183]; FAM234A (BioGRID) [PMID 33961781]; FAM234B (BioGRID) [PMID 33961781]; FXYD3 (IntAct/BioGRID) [PMID 32296183]; FXYD6 (BioGRID) [PMID 32296183]; GPT (BioGRID) [PMID 33961781]; GSTCD (BioGRID) [PMID 33961781].
GPRC5D interacts with GYPA (IntAct/BioGRID) [PMID 32296183]; HOOK1 (BioGRID) [PMID 33961781]; IFITM3 (IntAct/BioGRID) [PMID 32296183]; IGFBP5 (IntAct/BioGRID) [PMID 32296183]; KIAA0319L (BioGRID) [PMID 33961781]; LHFPL5 (IntAct/BioGRID) [PMID 32296183]; LRRC25 (IntAct/BioGRID) [PMID 32296183]; METTL16 (BioGRID) [PMID 33961781]; MIA2 (BioGRID) [PMID 33961781]; MPZL1 (BioGRID) [PMID 33961781]; MS4A6A (IntAct/BioGRID) [PMID 32296183]; NCAPD2 (BioGRID) [PMID 33961781]; NCAPG (BioGRID) [PMID 33961781]; OSMR (IntAct/BioGRID) [PMID 32296183]; PMP22 (IntAct/BioGRID) [PMID 32296183]; PRKDC (BioGRID) [PMID 33961781]; PRRT2 (IntAct/BioGRID) [PMID 32296183]; PSME2 (BioGRID) [PMID 33961781]; PVR (IntAct/BioGRID) [PMID 32296183]; SCAP (BioGRID) [PMID 33961781]; SEC63 (BioGRID) [PMID 26186194, 33961781]; SELENON (BioGRID) [PMID 33961781]; SLC30A2 (IntAct/BioGRID) [PMID 32296183]; SLC66A1 (IntAct/BioGRID) [PMID 32296183]; SRPRA (BioGRID) [PMID 33961781].
GPRC5D interacts with STX4 (BioGRID) [PMID 33961781]; STXBP3 (BioGRID) [PMID 33961781]; SYNDIG1 (IntAct/BioGRID) [PMID 32296183]; TAMM41 (BioGRID) [PMID 33961781]; TMEM120B (IntAct/BioGRID) [PMID 32296183]; TMEM19 (IntAct/BioGRID) [PMID 32296183]; TMEM208 (IntAct/BioGRID) [PMID 32296183]; TMEM79 (IntAct/BioGRID) [PMID 32296183]; TNFRSF10B (BioGRID) [PMID 33961781]; TNPO3 (BioGRID) [PMID 33961781]; TRARG1 (BioGRID) [PMID 32296183]; TSPAN3 (BioGRID) [PMID 33961781]; TTI2 (BioGRID) [PMID 33961781]; TWSG1 (IntAct/BioGRID) [PMID 32296183]; ULBP3 (BioGRID) [PMID 33961781]; UNC93B1 (IntAct/BioGRID) [PMID 32296183]; USP24 (BioGRID) [PMID 33961781]; VEZT (BioGRID) [PMID 33961781]; VPS45 (BioGRID) [PMID 26186194]; XPO6 (BioGRID) [PMID 33961781]; YIPF1 (IntAct/BioGRID) [PMID 32296183].